Organism: Homo sapiens
Source: GenCC gene-disease validity submissions

Genes (1):
- PPP1R12A (protein phosphatase 1 regulatory subunit 12A): strong (autosomal dominant, Ambry Genetics); strong (autosomal dominant, ClinGen) PMID:10208747 PMID:12505998; strong (autosomal dominant, Illumina) PMID:10208747 PMID:12505998; strong (autosomal dominant, Labcorp Genetics (formerly Invitae)) PMID:26113782 PMID:28191890; 2 more

Disease: genitourinary and/or brain malformation syndrome
Identifier: MONDO:0032934
